GO term: negative regulation of TOR signaling
Species: Dictyostelium discoideum
Database: Gene Ontology annotations
Description: Any process that stops, prevents, or reduces the frequency, rate or extent of TOR signaling.
Identifier: GO:0032007
Synonyms: down regulation of TOR signaling pathway; down-regulation of TOR signaling pathway; downregulation of TOR signaling pathway; negative regulation of target of rapamycin signaling pathway; negative regulation of target of rapamycin signalling pathway; negative regulation of TOR signaling pathway
Parent terms: is a regulation of TOR signaling; is a negative regulation of intracellular signal transduction
Regulates: negatively regulates TOR signaling
Child terms with annotated genes: negative regulation of TORC1 signaling (7)
Aspect: biological process
Evidence codes: IBA biological aspect of ancestor; IEA electronic annotation; IMP mutant phenotype

Genes annotated directly (4):
- DDB_G0279427 (sestrin-like protein): involved in, IMP PMID:30744820; IEA
- DDB_G0280527 (RapGAP/RanGAP domain-containing protein): involved in, IEA
- DDB_G0280947 (UPF0171 family protein): involved in, IEA
- DDB_G0288949 (hypothetical protein): involved in, IBA

Further genes annotated to more specific terms (4):
- DDB_G0276057 (UBA domain-containing protein)
- DDB_G0279099 (DEP domain containing protein)
- DDB_G0272696 (hypothetical protein)
- DDB_G0271288 (NPR2 family protein)
